Organism: Caenorhabditis elegans
Source: WormEnrichr library GO Biological Process AutoRIF
Set type: genes linked to the term through PubMed papers that mention both

Genes (80):
- aak-2 (5'-AMP-activated protein kinase catalytic subunit alpha-2)
- abts-1 (Anion exchange protein)
- acn-1 (Inactive angiotensin-converting enzyme-related protein)
- age-1 (Phosphatidylinositol 3-kinase age-1)
- alfa-1 (ALS/FTD Associated gene homolog)
- atad-3 (ATPase family AAA domain-containing protein 3)
- atfs-1 (Stress activated transcription factor atfs-1)
- atp-3 (Oligomycin sensitivity conferral protein)
- bec-1 (Beclin homolog)
- casy-1 (Calsyntenin C-terminal domain-containing protein;Secreted calsyntenin-1)
- catp-5 (Cation-transporting ATPase;Cation-transporting ATPase catp-5)
- catp-6 (Cation-transporting ATPase 13A3;Cation-transporting P-type ATPase N-terminal domain-containing protein;putative cation-transporting ATPase catp-6)
- catp-7 (Cation-transporting ATPase)
- ced-4 (Cell death protein 4)
- chn-1 (E3 ubiquitin-protein ligase CHIP)
- chup-1 (Cholesterol uptake protein 1)
- cil-7 (CILiary localization)
- clk-1 (NADPH-dependent 3-demethoxyubiquinone 3-hydroxylase, mitochondrial)
- cnb-1 (EF-hand domain-containing protein;Protein phosphatase 2B regulatory subunit cnb-1)
- cyc-1 (Cytochrome c domain-containing protein)
- daf-16 (Forkhead box protein O)
- daf-2 (Insulin-like receptor subunit beta;Protein kinase domain-containing protein;receptor protein-tyrosine kinase)
- daf-36 (Cholesterol 7-desaturase)
- dyn-1 (Dynamin)
- eat-2 (Neuronal acetylcholine receptor subunit eat-2)
- exc-4 (Chloride intracellular channel exc-4)
- exl-1 (Chloride intracellular channel exl-1)
- gcn-2 (Eukaryotic translation initiation factor 2-alpha kinase gcn-2)
- glr-1 (Glutamate receptor 1)
- hal-3 (uncharacterized protein)
- hif-1 (Hypoxia-inducible factor 1;PAS domain-containing protein)
- hsf-1 (Heat shock transcription factor hsf-1)
- ina-1 (Integrin alpha ina-1)
- isp-1 (Cytochrome b-c1 complex subunit Rieske, mitochondrial)
- K07C5.2 (NADP-dependent oxidoreductase domain-containing protein)
- kcc-2 (K+/Cl-Cotransporter)
- kvs-4 (BTB domain-containing protein;putative voltage-gated potassium channel subunit kvs-4)
- lbp-3 (Cytosolic fatty-acid binding proteins domain-containing protein;Fatty acid-binding protein homolog 3)
- lig-4 (DNA ligase IV)
- lmp-1 (LAMP family protein lmp-1)
- maph-1.1 (Microtubule-associated protein homolog maph-1.1)
- mdt-28 (Coiled-coil domain-containing protein mdt-28)
- mes-2 (Histone-lysine N-methyltransferase mes-2)
- mig-14 (Protein wntless homolog)
- mrpl-36 (Ribosomal protein)
- nduf-7 (putative NADH dehydrogenase)
- nhx-2 (Na(+)/H(+) exchanger protein 2)
- nkcc-1 (Solute carrier family 12 member 1;Solute carrier family 12 member 9)
- oct-1 (Organic cation transporter 1)
- oct-2 (Major facilitator superfamily (MFS) profile domain-containing protein)
- pbo-1 (EF-hand domain-containing protein)
- pbo-4 (Na(+)/H(+) exchanger protein 7)
- pkc-3 (Protein kinase C-like 3)
- pnp-1 (Purine nucleoside phosphorylase)
- rab-6.1 (Ras-related protein rab-6.1)
- rab-6.2 (Ras-related protein rab-6.2)
- rad-8 (Reticulon-4-interacting protein 1, mitochondrial)
- rict-1 (RICTOR_N domain-containing protein;Rapamycin-insensitive companion of mTOR domain-containing protein)
- ril-1 (RNAi-Induced Longevity)
- rpl-9 (Large ribosomal subunit protein uL6)
- rsks-1 (Ribosomal protein S6 kinase beta)
- set-25 (Histone-lysine N-methyltransferase set-25)
- sid-1 (Systemic RNA interference defective protein 1)
- sir-2.1 (NAD-dependent protein deacetylase sir-2.1)
- skn-1 (BZIP domain-containing protein;Protein skinhead-1)
- slo-1 (BK channel;Calcium-activated potassium channel slo-1)
- swip-10 (Metallo-beta-lactamase domain-containing protein 1)
- tiar-2 (RRM domain-containing protein)
- txl-1 (Thioredoxin-like protein)
- ubc-18 (Ubiquitin-conjugating enzyme E2 ubc-18)
- ubc-20 (UBC core domain-containing protein)
- ubc-22 (UBiquitin Conjugating enzyme)
- unc-101 (AP-1 complex subunit mu-1-I;MHD domain-containing protein)
- unc-46 (Lysosome-associated membrane glycoprotein 5)
- unc-47 (Vesicular GABA transporter)
- unc-50 (Protein unc-50)
- unc-64 (Syntaxin-1A homolog)
- unc-87 (Protein unc-87)
- vab-3 (Paired box protein 6 homolog)
- wago-1 (Argonaute protein wago-1)

Gene list: amino acid transport (GO:0006865)
